NR2C1
Homo sapiens, Harmonizome dataset NURSA Protein-Protein Interactions

nuclear receptor subfamily 2, group C, member 1. This gene encodes a nuclear hormone receptor characterized by a highly conserved DNA binding domain (DBD), a variable hinge region, and a carboxy-terminal ligand binding domain (LBD) that is typical for all members of the steroid/thyroid hormone receptor superfamily. This protein also belongs to a large family of ligand-inducible transcription factors that regulate gene expression by binding to specific DNA sequences within promoters of target genes. Multiple alternatively spliced transcript variants have been described, but the full-length nature of some of these variants has not been determined. [provided by RefSeq, Jul 2008] (NCBI Entrez Gene Database, 7181)

Link: http://www.ncbi.nlm.nih.gov/gene/7181
Set type: interacting protein
Association: protein-protein associations by co-occurrence of proteins in complexes recovered using IP-MS
Measurement: protein complex by immuno-precipitation followed by mass spectrometry

Genes (1):
- NR2C2 (nuclear receptor subfamily 2 group C member 2)
